ZNF396 human tf ARCHS4 coexpression
Homo sapiens, Enrichr library ARCHS4 TFs Coexp

Set type: genes whose expression correlates most with the named gene across public RNA-seq samples
Resource: http://amp.pharm.mssm.edu/archs4

Genes (299):
AAMDC, ABC7-42404400C24.1, ABCB9, AC010287.1, AC010886.2, AC012454.4, AC013399.3, AC016712.1, AC073065.3, AC110926.4, AC111200.2, AC156455.2, ACBD7, ADAM29, ADAMTS4, ADAMTSL3, ADGRD2, AL353898.1, AL354828.2, ALG14, AMD1P4, AP003068.18, AP006285.1, AP006285.2, AP1M1,
AP1S3, AP4S1, APOOL, ARGLU1, ASB18, ATG10, ATP1A4, BCL2L15, BNIP3P28, BTBD7P1, C1orf167, C2orf81, C2orf92, C4orf36, C5AR2, C9orf85, CA5A, CA5B, CABP4, CATIP, CATSPER2, CATSPERG, CCDC122, CCDC30, CCDC57,
CCNB3P1, CEACAM22P, CFAP74, CFAP97D1, CH17-60O17.11, CHST12, CMB9-22P13.1, CMC2, CNKSR3, CNR2, CRYBB2P1, CTB-134H23.3, CTC-281F24.3, CTC-543D15.1, CTD-2245F17.3, CTD-2521M24.4, CTD-2542C24.2, CYSLTR1, DHODH, DISP2, DOCK8-AS1, DRC8, EFCAB11, EFCAB12, F2RL3,
FAAP24, FAM153CP, FAM177A1, FAM221A, FAM9B, FBXL18, FBXO48, FOXL2NB, FRMPD3, FTO, GABPB2, GEMIN6, GLB1L, GNRHR2, GPR82, GTF2IP7, GTF2IRD2, GYG2P1, HCAR1, HERC2P5, HERC2P8, HES2, HMGB1P39, HMGB1P8, HNRNPA1P54,
HYKK, HYPK, IARS2P1, IDO2, IGHVII-44-2D, IHO1, IZUMO1, IZUMO2, KB-1980E6.2, KCNA7, KCNG4, KCNJ5, KCTD19, KIF6, KIN, KIR3DX1, KRIT1, LA16C-431H6.6, LCN15, LDHBP1, LINC02210, LRMDA, LRRC36, LRRC74B, LRTOMT,
LYPD5, MAB21L3, MAN1C1, MAS1, MCF2L2, MDS2, MED15P9, METTL2B, MGC2752, MOGAT3, MORN3, MPLKIP, MPV17L, MRNIP, MRPL48, MRPS17P1, MSH5, MTCO1P25, MTIF3, MTND4P30, MYCBPAP, NEK5, NEK8, NICN1, NKAP,
NMNAT1, NOTO, NPFFR1, NSRP1, NUGGC, OLA1P3, OPA3, OPHN1, OR7D2, OR7E46P, OR7E94P, ORC4, ORC6, P2RX5-TAX1BP3, PCDHA4, PCDHA9, PCDHB1, PCDHGA6, PCDHGA8, PDCD6IPP2, PDE4C, PDZD7, PEX26, PGBD4, PIGX,
PKD1L2, PLEKHD1, PLIN5, PPP5D1P, PRR19, PTGES3L, PTGFR, PTGR2, RAD51D, RASGRP3, RBM11, RHBG, RILPL1, RIPPLY3, RNFT2, RP1-34L19.1, RP11-1016B18.1, RP11-10G12.1, RP11-111M22.2, RP11-153I24.5, RP11-153M7.3, RP11-15G8.1, RP11-231P20.2, RP11-270M14.1, RP11-286N22.8,
RP11-2I17.1, RP11-307A17.2, RP11-331G2.6, RP11-339B9.1, RP11-402K9.1, RP11-566K19.12, RP11-583F2.1, RP11-586D19.1, RP11-648O15.1, RP11-77H9.1, RP5-1000K24.2, RPL13AP20, RPL21P122, RPL29P25, RPS12P26, RPS6KA5, RPS6P20, RSPH3, SANBR, SCRG1, SH2D3A, SHE, SHOX, SIGLEC11, SLC14A2,
SLC25A16, SLC26A8, SLC27A5, SLC35E3, SLC36A2, SLC52A1, SLC9A4, SPACA6, SPINK9, SPIRE2, SPRYD4, STMND1, TCTN2, TERB1, TLCD2, TMEM105, TMEM116, TMEM192, TMEM212, TMEM213, TMEM266, TMEM68, TMPRSS11BNL, TOGARAM2, TRIM72,
TRIM73, TSLIG1, TSLIG3C, TSPAN10, USHBP1, VENTXP4, WFDC1, XKR9, XPNPEP3, YIPF4, YWHAQP5, ZBTB25, ZBTB8A, ZBTB8B, ZC3H8, ZDHHC15, ZDHHC24, ZIK1P1, ZKSCAN3, ZNF16, ZNF26, ZNF283, ZNF347, ZNF382, ZNF383,
ZNF397, ZNF419, ZNF445, ZNF506, ZNF527, ZNF554, ZNF556, ZNF583, ZNF665, ZNF674, ZNF70, ZNF713, ZNF716, ZNF726, ZNF785, ZNF788P, ZNF791, ZNF793, ZNF829, ZNF891, ZNF90P3, ZNF969P, ZNF99, ZSWIM7
